Relations of Saccharomyces cerevisiae TRR1 in curated interaction databases, through Pathway Commons

TRR1 interacts with NAB2 (BioGRID) [PMID 19840948]; SSA1 (IntAct) [PMID 19536198]; SSA2 (IntAct) [PMID 16429126]; TOM1 (BioGRID) [PMID 27552055]; TRR2 (IntAct/BioGRID) [PMID 16429126, 16554755, 18719252, 20826334, 22940862]; YAP1 (BioGRID) [PMID 19106090].